# PMC10363146-41598 2023 38681 MOESM1 ESM.pdf-427-NFIX NFIX

Organism: Homo sapiens
Source: Enrichr library Rummagene transcription factors
Set type: gene sets mined from supplementary tables of open-access papers
Resource: https://rummagene.com/

Genes (29):
- GNAI2 (G protein subunit alpha i2)
- STING1 (stimulator of interferon response cGAMP interactor 1)
- ARHGAP17 (Rho GTPase activating protein 17)
- MYRF (myelin regulatory factor)
- KRT80 (keratin 80)
- COL6A3 (collagen type VI alpha 3 chain)
- CD72 (CD72 molecule)
- PDGFRL (platelet derived growth factor receptor like)
- KCNT2 (potassium sodium-activated channel subfamily T member 2)
- TPTEP2-CSNK1E (TPTEP2-CSNK1E readthrough)
- FADS3 (fatty acid desaturase 3)
- NGFR (nerve growth factor receptor)
- NFKBIZ (NFKB inhibitor zeta)
- GBP2 (guanylate binding protein 2)
- CD300LB (CD300 molecule like family member b)
- OR2B11 (olfactory receptor family 2 subfamily B member 11)
- GBP1 (guanylate binding protein 1)
- CNKSR2 (connector enhancer of kinase suppressor of Ras 2)
- AHNAK2 (AHNAK nucleoprotein 2)
- CDC42SE1 (CDC42 small effector 1)
- HSPB8 (heat shock protein family B (small) member 8)
- NNMT (nicotinamide N-methyltransferase)
- ARID5A (AT-rich interaction domain 5A)
- THBS4 (thrombospondin 4)
- CSNK1E (casein kinase 1 epsilon)
- OXTR (oxytocin receptor)
- GBP3 (guanylate binding protein 3)
- IL1R1 (interleukin 1 receptor type 1)
- RASSF2 (Ras association domain family member 2)

Study: PMC10363146
